Organism: Homo sapiens
Source: DIANA-TarBase v9

Targets supported by HITS-CLIP (714):
USP53, XPO7, QSER1, SF3B1, EIF4G2, RFX7, CAPN15, ENSG00000282278, ANGEL1, KPNB1, DHX15, BAG6, GABBR1, KCNA4, EPC2, IQSEC2, TP53INP1, FOSL2, CCND2, ACOT4, PPP4R3A, PCDHGC3, SMIM14, RPN2, BLMH,
AIG1, PLPP4, PCDHGA8, PPP2CA, FGD6, THRAP3, SEC23A, MINK1, PHYHIPL, SYNPO, NTPCR, CHMP7, TLK1, KCNMA1, DOK5, NRXN3, MOAP1, CHPF, ZNF407, DGKI, ISY1-RAB43, KIF5A, EIF2AK4, BLTP1, BAHCC1,
PCDHGA3, DERL1, TMEM74B, DLD, ITPRID2, MTPN, SPTBN1, TRPS1, PCDHGC5, PDGFRB, PSMA1, NCOR1, SCN8A, YARS1, DCP1B, ZCCHC3, OGT, DNAJC6, TNPO1, ZNF706, CAP2, ENSG00000268173, NCKIPSD, GFM2, ERMN,
ATG14, ADD1, ZBTB37, SORBS1, YIF1A, STIP1, IGF2R, ENSG00000285779, CTNNB1, MATR3, PCDHGA6, PRR7, ABCA2, SATB1, OGDHL, MRPL28, AGPAT1, PHF8, CAT, FAT4, GATD1, TRAPPC4, AKAP9, GRIK5, PIBF1,
KIDINS220, ELAPOR2, MAP7D2, UPF1, ARL8B, ALS2, SLC39A1, CRIM1, GALM, ZMYM5, LIN7C, NEMF, SPOCK3, TGOLN2, MAGEE1, MAP1LC3B2, KCNJ2, FBXO11, SLC2A13, LRSAM1, LNX1, SPHKAP, EIF3L, CREB1, TRMT13,
SLC8A1, TIMM50, CDH13, IRF2BP2, GTF3C1, SIAH1, LIFR, RFC2, EHMT1, TRIM67, DNAJB1, LRP1, BSN, UBR4, COL8A1, PCDHGA7, G3BP2, FER, EIF4H, CSRNP3, TNS1, POLR2I, SRRM1, NOVA1, TMCC2,
PFKP, TSPAN33, CKMT1A, ZER1, SLC25A3, UHMK1, ATP6V1G2, PCDHGB2, LYST, SYT1, PI4KA, OCRL, CLN5, GPSM2, GAB2, CNTN2, BRINP3, ENSG00000284686, BAIAP2, UBE2N, THBS2, KIAA0408, CABP1, MYLK, KPNA1,
GLUD1, ETNPPL, ELP3, ENSG00000288637, R3HDM2, CACNA2D1, CSTF2T, BTAF1, PEX19, STRN3, NDUFA1, CCNT1, CCPG1, TRIM2, CANX, PCDHGB4, GPRASP1, OSBPL9, RO60, PHC1, NDUFA6, BIRC6, NUDT10, GABBR2, PDE3A,
PINK1, ZKSCAN8, AKAP6, CAMKV, HIBADH, DST, SLMAP, PCDHGB5, CUTA, ADAMTS1, BCAS4, PRKCZ, SPAG16, NARS1, RBBP4, STC1, TAF6, PCDHGA11, SRSF9, ASPM, CSRNP1, NPC2, MAFB, ZC3H18, FOXO3,
TUBA1A, PSD, MAN2A1, PEG3, GCC2, KLF7, PIN1, C18orf32, TTC3, CCDC88A, NUS1, KDM6A, ANXA7, DHX35, KCNK4, BICRAL, CCDC117, UBFD1, DMXL2, RUFY2, MYPOP, PCDHGB7, LRP4, MCM4, RPL17-C18orf32,
NHSL3, HTRA1, TP53BP1, CUEDC2, AHSA1, ZRANB3, ENSG00000288725, DDR1, RNF13, SH3PXD2A, FZD3, CDC42, ACKR3, SNX12, MAPT, IMP4, UQCRFS1, NOTCH1, NMT2, TIMM21, PIK3R2, MICOS10, KMT5B, TRANK1, AFF2,
ZNF462, EDC4, FAM199X, CDC42BPA, COPRS, ZBTB4, GOT2, SYT4, CDKL3, PAN3, UGCG, LRBA, TLN1, SYNJ1, VLDLR, SF1, SEMA6A, RBFOX1, UXS1, LRRC8B, ATF3, NBEA, NR1D1, EPS15L1, GATAD2B,
NUP160, FAM20B, USP33, NRXN1, RNPC3, ISY1, NECAB1, GSKIP, RPL35, MYCBP2, GABRA5, SH3GL2, XPO1, ATP2B2, AUH, COX7A2, ZPR1, SLF2, RBM33, ANKAR, KALRN, TENM2, PHC3, MAPK7, HECW2,
DYNC1H1, FAM117B, RELN, ATP6V1G2-DDX39B, NRDC, NFX1, ATP6V1B2, TSPYL5, SCYL3, ARHGAP26, GRB2, ENSG00000288520, EMSY, PCDHGA1, LMO4, LONP2, MEF2D, YLPM1, RHOBTB1, TTLL5, SDCCAG8, PPFIA2, DLST, ABI2, EXO5,
RFX1, PCDHGA5, PDCD10, ZFYVE9, SCN2A, DCTN4, NCAM1, DPY19L3, VASH2, ARCN1, HS6ST3, LNPEP, AMOTL1, PIK3CA, LNPK, OSBPL3, SYBU, OGA, TMEM127, HIF1A, SCD5, PRRC2B, TNRC6C, FBXL5, APPBP2,
RIMS2, ENSG00000256206, FBXO32, EPB41L2, PGK1, CTDSP2, WWTR1, LARGE1, LRRC8D, CNKSR3, SHISA4, WIPF1, WSB2, VSIG10, TASOR, GSTP1, SPTAN1, SHANK3, PAFAH1B1, SURF4, CCDC92, HSPA12A, UBAC2, PLXNB2, PLA1A,
ANK3, GTF2E1, PSMD1, TLN2, STAM, BHLHE40, MED10, CDC27, TRA2B, NAV1, ATRN, GANAB, ZBTB41, RAPGEF5, PIAS3, FRYL, CDK19, EIF2B4, SH3RF1, PIGK, PTPRZ1, CTSA, TLE4, RNF40, PRDX5,
PCDH18, CREBBP, EMC3, MT-CYB, PCDHGC4, SF3A1, CNR1, SDCBP2, CACNB2, PTPRD, GGT7, GSS, DAAM2, PTPRR, UBN2, MOXD1, NFAT5, VCPIP1, R3HDM1, CHST9, XRN1, FN3K, PHIP, TAOK1, NUAK1,
NFYA, FNBP1L, LRRTM2, ATP1A1, SYNE1, PRDM4, TKT, UBA1, B3GNT9, ATP2B4, MIER3, SRD5A1, TANC2, HM13, PCDHGA4, IPO5, CEP250, CIZ1, STXBP1, FNDC3A, SEZ6L, TMEM179B, CAMK2A, ZNF608, TOP1MT,
ZNF142, PCDHGA2, MDH1, TOR1AIP2, GRIN2A, CREBRF, SLC44A1, ATP5F1A, SGIP1, CEP57, DUSP6, ATG13, ACTR10, BOD1L1, DBR1, NOTCH3, PTPRA, EIF4G3, WWP1, SNAP47, LRRC73, CORO2B, DIP2B, SRSF4, ENO2,
KBTBD7, NID1, NSF, RAPGEF2, ATP6V1E1, WAC, WNK3, CFAP97, KIF1B, COBL, EIF2S1, CLIP1, FNDC3B, EIF3A, EML2, SORL1, ARAP2, IL6ST, ZSCAN29, CHMP2B, PCLO, MAP1A, MYO5A, CIT, NAT10,
BTF3L4, CDV3, EXOC6, ENSG00000255330, MARK1, PURB, SLC38A9, UBAP2, DDX39B, AAK1, PEAK1, PCDHGA12, C11orf87, MAGT1, NET1, OBSL1, SLC1A3, DDRGK1, NUP155, ATM, UEVLD, XIAP, DDAH1, GRIA3, ANO3,
SERF2, PHF3, ASAP1, PIGO, LRRTM3, RAB3IP, CASC3, CBL, FAM135B, ENSG00000258830, UBQLN1, SBF2, ATXN7L3, PCDHGA10, TAGLN3, GINM1, SLC39A6, IGDCC4, ARHGAP23, NOLC1, CSPG4, SLC6A12, OPRM1, ENSG00000276418, HSP90B1,
DLX1, RASAL2, NOP56, RBMS1, PPP1R9A, DNAJC12, VPS28, APC, PAPOLA, MAP1B, PCDHGB1, CTC1, MT-ND3, NARS2, ZBTB20, VCF2, PDS5A, ZNF703, ADORA1, DHX38, SRRM2, CCDC90B, GPR158, GLS, BRD10,
ECPAS, TIMP3, SCAF4, ITFG1, SLC23A2, DRP2, ENSG00000289694, TMEM106B, KANSL1, ZMYM3, SMAD3, KIAA1217, MYT1L, PABIR1, ANKRD12, ADH5, LARP6, SEC62, RTN1, RCAN2, EXD2, PCDHGB6, SPEN, UBE2V2, KARS1,
BPTF, MACF1, ENSG00000272772, RFX3, FLT1, COMMD9, RHOBTB2, NCOA6, FIG4, ASIC1, ATN1, OXCT1, STX16, SLAIN2, ARID2, COLEC12, GORASP1, LIMCH1, KIF5C, SEMA4D, ARHGEF12, PPP2R5D, ZNF281, GPS1, KLHL24,
GIGYF2, PTBP1, HMGA1, LARP1, USP34, SPOCK2, JUP, ZEB2, PECAM1, DHCR24, DYRK2, DCHS2, TAOK3, GPR63, PCDHGA9, RAB6A, RAPGEF4, PDGFRA, PCDHGB3, TTLL7, FADS2, U2SURP, SYNGAP1, CCT7, RBM23,
FOXJ3, HECTD4, TRPC4AP, AKAP11, GALNT16, MAP3K12, RBM12, CDS1, SCAMP4, ZDHHC15, BBS2, CCNY, PCDHB6, UCK2, ADAMTS8, TIMM44, CBX1, CLPX, TRIM47, MDM2, CMYA5, SEMA3C, ARHGAP20, FNBP1, ARID1B,
NDRG2, ARHGAP35, H3C8, NEO1, VPS13D, DCLK1, PFKL, ABHD16A, SPAG9, FLNA, PROX1, MED12L, IPCEF1, PRUNE2

Targets supported by HITS-CLIP, PAR-CLIP (12):
TOB1 ATRX YEATS2 HIPK2 NFIB FOXN2 HIPK3 KDM2A SMAD2 ST3GAL2 BAZ2A BCLAF1

Targets supported by PAR-CLIP (47):
- AHR (aryl hydrocarbon receptor)
- APPL1 (adaptor protein, phosphotyrosine interacting with PH domain and leucine zipper 1)
- ASXL2 (ASXL transcriptional regulator 2)
- CCR7 (C-C motif chemokine receptor 7)
- CFL2 (cofilin 2)
- CLOCK (clock circadian regulator)
- CTNND1 (catenin delta 1)
- DDX3X (DEAD-box helicase 3 X-linked)
- FBXW11 (F-box and WD repeat domain containing 11)
- FDFT1 (farnesyl-diphosphate farnesyltransferase 1)
- FNBP4 (formin binding protein 4)
- GATAD2A (GATA zinc finger domain containing 2A)
- GOPC (golgi associated PDZ and coiled-coil motif containing)
- HNRNPC (heterogeneous nuclear ribonucleoprotein C)
- HYCC2 (hyccin PI4KA lipid kinase complex subunit 2)
- IKZF2 (IKAROS family zinc finger 2)
- KMT2D (lysine methyltransferase 2D)
- LAMP2 (lysosome associated membrane protein 2)
- MLH3 (mutL homolog 3)
- MRPL3 (mitochondrial ribosomal protein L3)
- MYC (MYC proto-oncogene, bHLH transcription factor)
- PGAP1 (post-GPI attachment to proteins inositol deacylase 1)
- PPP1R10 (protein phosphatase 1 regulatory subunit 10)
- RC3H2 (ring finger and CCCH-type domains 2)
- RFC1 (replication factor C subunit 1)
- RLF (RLF zinc finger)
- RPL11 (ribosomal protein L11)
- RUNDC1 (RUN domain containing 1)
- SEPTIN11 (septin 11)
- SHANK2 (SH3 and multiple ankyrin repeat domains 2)
- SLC16A1 (solute carrier family 16 member 1)
- SNRNP200 (small nuclear ribonucleoprotein U5 subunit 200)
- SNRNP27 (small nuclear ribonucleoprotein U4/U6.U5 subunit 27)
- SPRED1 (sprouty related EVH1 domain containing 1)
- SRSF10 (serine and arginine rich splicing factor 10)
- SS18 (SS18 subunit of BAF chromatin remodeling complex)
- STAU1 (staufen double-stranded RNA binding protein 1)
- SYAP1 (synapse associated protein 1)
- TNRC6A (trinucleotide repeat containing adaptor 6A)
- TRAK1 (trafficking kinesin protein 1)
- TWF1 (twinfilin actin binding protein 1)
- USF3 (upstream transcription factor family member 3)
- VPS52 (VPS52 subunit of GARP complex)
- WDR47 (WD repeat domain 47)
- XYLB (xylulokinase)
- ZBTB34 (zinc finger and BTB domain containing 34)
- ZDHHC21 (zDHHC palmitoyltransferase 21)

microRNA: hsa-miR-619-5p
